hsa-miR-30d-5p
Homo sapiens, Harmonizome dataset MiRTarBase microRNA Targets

Link: http://mirtarbase.mbc.nctu.edu.tw/php/detail.php?mirtid=MIRT006322
Set type: microRNA
Association: target gene-microRNA associations from low-throughput or high-throughput microRNA targeting studies
Measurement: association by data aggregation

Genes (60):
ADAP2 AGO1 AGO2 ATP1A1 AZIN2 CARS2 CASP3 COPS7A DENND5A DROSHA EDRF1 EXOC2 EZH2 FBN2 FEM1B FKTN FNIP1 GNAI2 GPR78 HAGH HDHD3 HNRNPH1 HOXA11 HSPA1B IRF2
KCTD12 KLF14 MACF1 MAP1B MAZ MCL1 MED28 MSL2 MTHFD2 NMT1 NR2F6 POLR3H PPP4R3A RAB35 REXO1 RPLP0 RPN2 RPS17 RPUSD4 RREB1 RUNX2 SAMD4B SENP2 SGTA SINHCAF
SLC27A1 SMAD1 SRSF9 TAB1 TAF1C TP53 YKT6 ZBTB4 ZNF227 ZNF609
